Organism: Rattus norvegicus
Source: Rat Genome Database disease ontology annotations
Evidence codes: IDA direct assay; IEP expression pattern; ISO sequence orthology

Genes annotated directly (26):
- Ptgs2 (prostaglandin-endoperoxide synthase 2): ISO from CTD PMID:10582676; ISO PMID:17652141; ISO PMID:18617777
- Alox5 (arachidonate 5-lipoxygenase): ISO PMID:16024599
- Esr1 (estrogen receptor 1): ISO PMID:17924141
- Xrcc1 (X-ray repair cross complementing 1): IDA PMID:21530494
- Igfbp6 (insulin-like growth factor binding protein 6): ISO PMID:15123780
- Mki67 (marker of proliferation Ki-67): ISO PMID:20350215
- Ccnb1 (cyclin B1): ISO PMID:12610511
- Esr2 (estrogen receptor 2): ISO PMID:17924141
- Pou5f1 (POU class 5 homeobox 1): ISO PMID:17996359
- Sfn (stratifin): ISO PMID:11896620
- Pten (phosphatase and tensin homolog): ISO PMID:17349568
- Cdkn2a (cyclin-dependent kinase inhibitor 2A): ISO PMID:18234280
- Igf2r (insulin-like growth factor 2 receptor): ISO PMID:8649861
- Sfrp1 (secreted frizzled-related protein 1): ISO PMID:15123780
- Angpt1 (angiopoietin 1): IEP PMID:15459484
- Ace (angiotensin I converting enzyme): ISO PMID:19880966
- Pdgfra (platelet derived growth factor receptor alpha): ISO PMID:8610136
- Rb1 (RB transcriptional corepressor 1): ISO PMID:12754735
- Akt1 (AKT serine/threonine kinase 1): ISO PMID:16341149
- Casp1 (caspase 1): ISO PMID:17375183
- Ctnnb1 (catenin beta 1): ISO PMID:9496256
- Alpl (alkaline phosphatase, biomineralization associated): ISO PMID:10547581
- Ptges (prostaglandin E synthase): ISO PMID:14499677; ISO PMID:14871981
- Pdpn (podoplanin): ISO PMID:16736189
- Runx3 (RUNX family transcription factor 3): ISO PMID:19763613
- Zfp354a (zinc finger protein 354A): ISO PMID:9788609

Further genes annotated to more specific terms (123):
Adam9, Akr1c3, Amacr, Ang, Anxa1, Apex1, Ar, Areg, Atm, Aurka, Aurkb, Bcl2, Birc5, Bnip3, Brca1, Brca2, Btg2, Ca9, Cadm1, Carm1, Casp6, Ccnd1, Ccnd2, Ccne1, Ccng1,
Cd274, Cd46, Cdh1, Cdk4, Cdkn1a, Cdkn1b, Cdkn2a_v1, Cdkn2b, Creb3l4, Csf1r, Ctnna1, Cyp19a1, Dlg1, Dnmt1, Erbb2, Erbb3, Erbb4, Fancf, Faslg, Fgf6, Fgf8, Fgfr1, Fgfr2, Flt1, Fosl1,
Fzd4, Gen1, Gstp1, Hdac1, Hdac2, Hdac6, Hif1a, Hoxb13, Igf1, Igfbp3, Il1b, Klk10, Kras, Ldhb, Lef1, Lrp1, Lztr1, Map2k4, Map2k6, Map2k7, Mgp, Mir21, Mlh1, Mmp2, Mmp9,
Msh2, Msh6, Mt2, Myc, Nbn, Notch4, Nuf2, Pak2, Palb2, Pdcd1, Pgr, Phb1, Pim1, Prkca, Prss8, Ptk2, Rela, RT1-Db1, Rxra, Sdha, Skp2, Slc2a1, Slc30a4, Smad4, Socs1,
Socs2, Socs3, Src, Srsf1, St14, Stat3, Stat5a, Stk11, Terc, Tert, Tff1, Thrb, Timp2, Timp4, Tlr9, Top2a, Top2b, Tp53, Tp63, Tp73, Tymp, Vegfa, Xiap

Disease: in situ carcinoma
A carcinoma that is an early development defined by the absence of invasion of surrounding tissues.
Identifier: DOID:8719
Synonyms: Intraepithelial Carcinoma; Intraepithelial Neoplasm; Intraepithelial Neoplasms; Preinvasive Carcinoma
Parent terms: is a pre-malignant neoplasm; is a carcinoma
Child terms with annotated genes: oral cavity carcinoma in situ (1); adenocarcinoma in situ (1); prostate carcinoma in situ (51); breast carcinoma in situ (58); uterus carcinoma in situ (49)
